endothelial cell activation involved in immune response
Mus musculus, Gene Ontology annotations

A change in the morphology or behavior of an endothelial cell resulting from exposure to an activating factor such as a cellular or soluble ligand, leading to the initiation or perpetuation of an immune response.

Identifier: GO:0002264
Parent terms: is a cell activation involved in immune response; is a endothelial cell activation
Aspect: biological process
Evidence codes: IBA biological aspect of ancestor; IEA electronic annotation; ISO sequence orthology; ISS sequence or structural similarity

Genes annotated directly (1):
- Tcim (transcriptional and immune response regulator): involved in, ISS; IBA; IEA; ISO
